Organism: Candida tropicalis MYA-3404
Source: Gene Ontology annotations
Aspect: biological process
Evidence codes: IEA electronic annotation

Genes annotated directly: acts upstream of or within, IEA (7):
CTRG_01910, CWH41, DPM1, DPM2, DPM3, KTR2, VRG4

Further genes annotated to more specific terms (3):
CTRG_01013, OCH1, MNS1

GO term: protein N-linked glycosylation
A protein glycosylation process in which a carbohydrate or carbohydrate derivative unit is added to a protein via the N4 atom of an asparagine residue.
Identifier: GO:0006487
Synonyms: protein amino acid N-linked glycosylation
Parent terms: is a glycoprotein biosynthetic process
Child terms with annotated genes: dolichol-linked oligosaccharide biosynthetic process (3); N-glycan processing (3)
